Organism: Homo sapiens
Source: Enrichr library GO Molecular Function 2026
Set type: genes annotated to a Gene Ontology molecular function
Resource: http://www.geneontology.org/

Genes (40):
EEF1AKMT4, COQ3, EHMT1, GAMT, TGS1, METTL4, PRMT7, PCMTD1, MGMT, INMT, TRMT2A, MEPCE, PRMT3, CARNMT1, ASMT, BCDIN3D, HENMT1, PRMT1, METTL17, METTL3, DNMT3B, HEMK2, BUD23, NSUN3, SPOUT1,
DNMT1, TRMT11, COMT, COMTD1, TMT1B, PRMT5, TMT1A, EEF1AKMT2, NSUN4, DCPH1, EEF1AKMT3, PRMT8, SUV39H1, LCMT1, NDUFAF7

Gene list: Methyltransferase Activity (GO:0008168)
